Organism: Mus musculus
Source: MSigDB 2026.2.Mm, Mammalian Phenotype Ontology

Members (6):
Apc, Lhx1, Nodal, Otx2, Ssbp3, Wnt1

Gene list: MP_ABSENT_MIDBRAIN
absence of the brain region derived from the middle of the three cerebral vesicles of the embryo; this region controls sensory and motor functions in the adult, including eye movement and coordination of auditory and visual reflexes
Exact source: MP:0012087
